PGS1 (Homo sapiens): relations recorded in curated interaction databases

PGS1 interacts with AKAP1 (BioGRID) [PMID 34079125]; APEX1 (BioGRID) [PMID 28986522]; GABARAP (IntAct/HPRD) [PMID 16169070]; H2AP (BioGRID) [PMID 33961781]; HSD17B11 (BioGRID) [PMID 34079125]; OTULINL (BioGRID) [PMID 31056421]; PDLIM1 (IntAct/HPRD) [PMID 16169070]; PFDN5 (BioGRID) [PMID 33961781]; PLD3 (BioGRID) [PMID 35007762]; PRKN (BioGRID) [PMID 35256949, 35509820]; TRIM67 (BioGRID) [PMID 36215168].